GO term: gap junction
Species: Homo sapiens
Database: Gene Ontology annotations
Description: A cell-cell junction composed of pannexins or innexins and connexins, two different families of channel-forming proteins.
Identifier: GO:0005921
Synonyms: communicating junction; gap junction macula; gap junction plaque; macula communicans; zonula communicans
Parent terms: is a cell-cell junction
Child terms with annotated genes: connexin complex (21)
Aspect: cellular component
Evidence codes: IDA direct assay; IEA electronic annotation; IMP mutant phenotype; ISS sequence or structural similarity; NAS non-traceable author statement; TAS traceable author statement

Genes annotated directly (13):
- CCN3 (cellular communication network factor 3): located in, IMP PMID:15181016; ISS; IEA
- DSC1 (desmocollin 1): located in, TAS PMID:7679953
- GJA1 (gap junction protein alpha 1): located in, IDA PMID:1696265; IDA PMID:23348765; IDA PMID:25225338; IDA (part of embryonic stem cell) PMID:30599359; 2 more
- GJA4 (gap junction protein alpha 4): located in, TAS PMID:7680674; IEA
- GJA5 (gap junction protein alpha 5): located in, IDA PMID:23348765; IEA
- GJB2 (gap junction protein beta 2): located in, IDA PMID:12767933; IEA
- GJB3 (gap junction protein beta 3): located in, NAS PMID:9704026; IEA
- GJB6 (gap junction protein beta 6): located in, NAS PMID:12767933; IMP PMID:19285977; IEA
- GJC1 (gap junction protein gamma 1): located in, TAS PMID:7966354; IEA
- GJC2 (gap junction protein gamma 2): located in, IMP PMID:17344063; IEA
- PANX1 (pannexin 1): located in, IDA PMID:16908669; IDA PMID:17715132
- PANX3 (pannexin 3): located in, ISS; IEA
- TJP1 (tight junction protein 1): located in, ISS; IEA

Genes annotated directly: located in, IEA (15):
GJB4, SPECC1L, GJB5, GJA8, CALB2, GJD3, GJA9, GJA10, GJC3, GJD2, GJD4, GJA3, GJB1, SGSM3, GJB7

Further genes annotated to more specific terms (1):
GJE1
